# PMC7229173-41467 2020 16199 MOESM4 ESM.xlsx-DOWN-Unnamed 5

Organism: Homo sapiens
Source: Enrichr library Rummagene signatures
Set type: gene sets mined from supplementary tables of open-access papers
Resource: https://rummagene.com/

Labelled down (35):
PSG4 SLC22A13 CEACAM7 PSG3 CEACAM5 SLC13A4 STAT1 PSG1 SLC9C1 SLC25A15 PADI3 PSPN STK26 QRICH2 RNF207 PSG8 STMN4 PLA2G4C S1PR4 PNLDC1 PNPLA7 CEACAM6 RNF225 PSME2 PSG6
PSG9 SLC7A9 SLC22A1 PRICKLE4 PRDX1 PDE7B PALM2AKAP2 STAB2 PSG7 CEACAM1

Study: PMC7229173
